Compounds and their targets, Probes & Drugs
Organism: Homo sapiens

PD082841: KDR (biochemical pActivity 7.22)
PD134577: KDR (biochemical pActivity 7.22); FGFR1 (biochemical pActivity 8.44)
PD083091: KDR (biochemical pActivity 7.24)
PD085254: KDR (biochemical pActivity 7.3); AURKB (biochemical pActivity 7.82)
IM-094882: KDR (biochemical pActivity 7.32)
PD215813: KDR (biochemical pActivity 7.38); VHL (biochemical pActivity 7.38)
PD084724: KDR (biochemical pActivity 7.4)
PD083429: KDR (biochemical pActivity 7.4); LCK (biochemical pActivity 5.62)
PD083316: KDR (biochemical pActivity 7.4); MET (biochemical pActivity 5.92); LCK (biochemical pActivity 6.0)
PD005336: KDR (biochemical pActivity 7.42)
PD083844: KDR (biochemical pActivity 7.48); CDK1 (biochemical pActivity 5.97)
PD084949: KDR (biochemical pActivity 7.5); CYP3A4 (biochemical pActivity 5.28)
PD083488: KDR (biochemical pActivity 7.52)
JNJ-17029259: KDR (biochemical pActivity 7.57); CDK1 (biochemical pActivity 5.39)
PD085144: KDR (biochemical pActivity 7.57); FLT3 (biochemical pActivity 8.92); FLT4 (biochemical pActivity 7.04)
PD083696: KDR (biochemical pActivity 7.58); CDK1 (biochemical pActivity 6.09)
SKLB1002: KDR (biochemical pActivity 7.5; cellular pActivity 4.92)
PD217605: KDR (biochemical pActivity 7.63)
SJ-C1044: KDR (biochemical pActivity 7.68)
PD005650: KDR (biochemical pActivity 7.71)
PD084864: KDR (biochemical pActivity 7.72); AURKB (biochemical pActivity 7.51)
Isoindolinone Urea derivative: KDR (biochemical pActivity 7.75)
PD085311: KDR (biochemical pActivity 7.77)
WAY-302159: KDR (biochemical pActivity 7.78); RAB9A (biochemical pActivity 5.2)
PD084988: KDR (biochemical pActivity 7.8)
PD084726: KDR (biochemical pActivity 7.8); CDK1 (biochemical pActivity 5.81)
PD081331: KDR (biochemical pActivity 7.82); CDK1 (biochemical pActivity 5.75)
BMS-794833: KDR (biochemical pActivity 7.82); MET (inhibitor; biochemical pActivity 8.77; drug target); MERTK (inhibitor; biochemical pActivity 7.27)
PD005762: KDR (biochemical pActivity 8.05); BRAF (biochemical pActivity 6.55); RAF1 (biochemical pActivity 7.12)
PD083718: KDR (biochemical pActivity 8.05); MET (biochemical pActivity 8.28)
SYHA1813: KDR (biochemical pActivity 8.09); CSF1R (biochemical pActivity 7.37; cellular pActivity 7.03)
PD180774: KDR (biochemical pActivity 8.1); CHEK1 (biochemical pActivity 6.0)
US9650366, 12: KDR (biochemical pActivity 8.1); EIF2AK2 (biochemical pActivity 5.0)
KDR-in-4: KDR (biochemical pActivity 8.15)
PD084083: KDR (biochemical pActivity 8.15); CDK1 (biochemical pActivity 6.75)
PD119262: KDR (biochemical pActivity 8.15); TEK (biochemical pActivity 8.7)
PD215815: KDR (biochemical pActivity 8.15); VHL (biochemical pActivity 8.15)
P7212090085: KDR (biochemical pActivity 8.25)
PD134374: KDR (biochemical pActivity 8.34); BRAF (biochemical pActivity 7.37; cellular pActivity 5.42)
OTAVA 7011460659: KDR (biochemical pActivity 8.39)
